arterial system
Mus musculus, Alliance of Genome Resources curated wild-type expression

Identifier: EMAPA:16201
Parent terms: part of vascular system
Child terms with annotated genes: dorsal aorta (373); umbilical artery embryonic part (7); ascending aorta (86); pulmonary trunk (39); arch of aorta (43); ductus arteriosus (51); arterial blood vessel (1265); arterial system endothelium (37); arterial system smooth muscle (36)
Aspect: anatomical structure
Further genes annotated only to more specific terms: 1361

Genes expressed here (174):
- Abcg1: (TS15, RNA in situ) PMID:12466855
- Acta2: (TS25, immunohistochemistry) PMID:19437030; (TS16, immunohistochemistry) PMID:19437030; 8 more
- Acvr1 (activin A receptor, type 1): (TS20, RNA in situ) PMID:7577669
- Adam12: (TS15, RNA in situ) PMID:9622634; (TS13, RNA in situ) PMID:9622634
- Adamts9: (TS15, RNA in situ) PMID:15939373
- Adm: (TS17, immunohistochemistry) PMID:9724050; (TS24, immunohistochemistry) PMID:9724050; 5 more
- Aire: (TS22, RNA in situ) PMID:12466854
- Angpt2 (angiopoietin 2): (TS20, RNA in situ) PMID:9204896
- Aplnr: (TS15, RNA in situ) PMID:10473142; (TS12, RNA in situ) PMID:10473142; 1 more
- App: (TS22, RNA in situ) PMID:12466854
- Arid5b: (TS14, RNA in situ) PMID:11404092; (TS16, RNA in situ) PMID:11404092
- Arvcf: (TS17, RNA in situ) PMID:14614146
- Atp5pf: (TS22, RNA in situ) PMID:12466854
- Atp5po (ATP synthase peripheral stalk subunit OSCP): (TS22, RNA in situ) PMID:12466854
- Bmpr1b: (TS20, RNA in situ) PMID:7750489
- Brwd1: (TS22, RNA in situ) PMID:12466854
- Btg3: (TS22, RNA in situ) PMID:12466854
- C2cd2: (TS22, RNA in situ) PMID:12466854
- Cbr1: (TS22, RNA in situ) PMID:12466854
- Cbr3: (TS22, RNA in situ) PMID:12466854
- Ccn2 (cellular communication network factor 2): (TS22, immunohistochemistry) PMID:10595311
- Cct8: (TS22, RNA in situ) PMID:12466854
- Cd44: (TS15, RNA in situ) PMID:7507029; (TS20, immunohistochemistry) PMID:7507029; 3 more
- Cdc45: (TS15, RNA in situ) PMID:11578863
- Cfap298: (TS22, RNA in situ) PMID:12466854
- Cfap410: (TS22, RNA in situ) PMID:12466854
- Chaf1b: (TS22, RNA in situ) PMID:12466854
- Cldn14: (TS22, RNA in situ) PMID:12466854
- Clic6: (TS15, RNA in situ) PMID:12466855
- Cnn1: (TS26, RNA in situ) PMID:8550594; (TS22, RNA in situ) PMID:8550594
- Col11a1: (TS24, RNA in situ) PMID:8563024
- Col1a1: (TS26, immunohistochemistry) PMID:17029294
- Col1a2: (TS26, immunohistochemistry) PMID:17029294
- Comt: (TS17, immunohistochemistry) PMID:14614146
- Crip2: (TS13, immunohistochemistry) PMID:21601656
- Cryaa: (TS22, RNA in situ) PMID:12466854
- Cspg4: (TS22, immunohistochemistry) PMID:12598306
- Cstb: (TS22, RNA in situ) PMID:12466854
- Ctf1: (TS19, immunohistochemistry) PMID:8625793; (TS23, immunohistochemistry) PMID:8625793; 2 more
- Cxcr4: (TS17, RNA in situ) PMID:10479460
- Dgcr2: (TS17, RNA in situ) PMID:11804793
- Dgcr8: (TS17, RNA in situ) PMID:14614146
- Dkk1: (TS15, RNA in situ) PMID:10495270; (TS14, RNA in situ) PMID:10495270
- Dkk2: (TS17, RNA in situ) PMID:10495270
- Dll4: (TS22, knock-in reporter) PMID:15923152; (TS15, RNA in situ) PMID:11798067; 6 more
- Dlx2: (TS16, RNA in situ) PMID:8098616
- Dnm3os: (TS23, knock-in reporter) PMID:18985749
- Dyrk1a (dual-specificity tyrosine phosphorylation regulated kinase 1a): (TS22, RNA in situ) PMID:12466854
- E2f6 (E2F transcription factor 6): (TS17, RNA in situ) PMID:14614146
- Edn1: (TS16, RNA in situ) PMID:9671575
- Ednra: (TS15, RNA in situ) PMID:9449664; (TS13, RNA in situ) PMID:9449664
- Efna1: (TS13, RNA in situ) PMID:16466970
- Efnb2: (TS21, RNA in situ) PMID:11578869; (TS15, knock-in reporter) PMID:11880349; 2 more
- Eng: (TS13, immunohistochemistry) PMID:21601656
- Ephb3: (TS14, RNA in situ) PMID:7893599
- Erg: (TS15, RNA in situ) PMID:12466855
- Esam: (TS15, RNA in situ) PMID:11279107
- Ets2: (TS15, RNA in situ) PMID:12466855
- Eva1c (eva-1 homolog C): (TS22, RNA in situ) PMID:12466854
- Fgf17: (TS23, RNA in situ) PMID:10381577
- Fgf8: (TS23, RNA in situ) PMID:10381577
- Fhl1: (TS22, RNA in situ) PMID:10906474
- Fhl2: (TS16, knock-in reporter) PMID:10906474
- Fli1: (TS22, RNA in situ) PMID:12466854
- Flt1: (TS19, knock-in reporter) PMID:8875071; (TS13, RNA in situ) PMID:8875071
- Flt4: (TS19, RNA in situ) PMID:7724599
- Fn1: (TS17, immunohistochemistry) PMID:8937746
- Foxc1: (TS21, RNA in situ) PMID:10479458
- Foxc2: (TS21, RNA in situ) PMID:10479458; (TS17, RNA in situ) PMID:10479458
- Foxo1: (TS14, knock-in reporter) PMID:21397048
- Gabpa: (TS22, RNA in situ) PMID:12466854
- Gadd45b: (TS13, RNA in situ) PMID:21843656; (TS14, RNA in situ) PMID:21843656
- Gja4: (TS14, RNA in situ) PMID:15466159; (TS26, immunohistochemistry) PMID:12435353
- Gja5: (TS26, immunohistochemistry) PMID:12435353
- Gmfg: (TS15, RNA in situ) PMID:16873721
- Gnas (GNAS complex locus): (TS18, RNA in situ) PMID:11118888
- Gnb1l: (TS17, RNA in situ) PMID:14614146
- Hey1: (TS17, RNA in situ) PMID:10588864
- Hey2: (TS20, knock-in reporter) PMID:12372254; (TS17, RNA in situ) PMID:10588864
- Heyl: (TS25, RNA in situ) PMID:11044625
- Hira: (TS17, immunohistochemistry) PMID:14614146
- Hmgn1: (TS22, RNA in situ) PMID:12466854
- Hmx1: (TS20, RNA in situ) PMID:11091080
- Hunk: (TS22, RNA in situ) PMID:12466854
- Id1 (inhibitor of DNA binding 1, HLH protein): (TS14, RNA in situ) PMID:8405673
- Ifnar1: (TS22, RNA in situ) PMID:12466854
- Ifnar2: (TS22, RNA in situ) PMID:12466854
- Ifngr2: (TS22, RNA in situ) PMID:12466854
- Il10rb: (TS22, RNA in situ) PMID:12466854
- Itga6: (TS21, immunohistochemistry) PMID:9019241
- Itga7: (TS15, RNA in situ) PMID:9019241; (TS19, RNA in situ) PMID:9019241
- Itgb1: (TS21, immunohistochemistry) PMID:9019241
- Kdr: (TS12, RNA in situ) PMID:10473142; (TS14, RNA in situ) PMID:10473142; 1 more
- Kit: (TS18, RT-PCR) PMID:9058795; (TS19, RT-PCR) PMID:9058795
- Krtap11-1: (TS22, RNA in situ) PMID:12466854
- Lmo2: (TS13, RNA in situ) PMID:10631184
- Lss (lanosterol synthase): (TS22, RNA in situ) PMID:12466854
- Ltbp3: (TS24, RNA in situ) PMID:7730318; (TS21, RNA in situ) PMID:7730318
- Mcm3ap: (TS22, RNA in situ) PMID:12466854
- Mef2c: (TS19, RNA in situ) PMID:8026334
- Memo1 (mediator of cell motility 1): (TS22, RNA in situ) PMID:12466854
- Morc3: (TS22, RNA in situ) PMID:12466854
- Myh11: (TS20, RNA in situ) PMID:17452023
- Nck1: (TS17, knock-in reporter) PMID:12808099
- Nck2: (TS17, knock-in reporter) PMID:12808099
- Ndufv3: (TS22, RNA in situ) PMID:12466854
- Neo1: (TS22, immunohistochemistry) PMID:16552762
- Notch1 (notch 1): (TS15, RNA in situ) PMID:1426644
- Notch4 (notch 4): (TS21, RNA in situ) PMID:11578869
- Npr3: (TS17, RNA in situ) PMID:15196958
- Nrp1: (TS20, RNA in situ) PMID:11688557; (TS17, immunohistochemistry) PMID:18570254
- Ntrk3: (TS25, RNA in situ) PMID:8223273; (TS21, RNA in situ) PMID:8223273; 2 more
- Paxbp1: (TS22, RNA in situ) PMID:12466854
- Pdgfrb: (TS22, RNA in situ) PMID:12598306
- Pecam1: (TS19, immunohistochemistry) PMID:15459110; (TS14, RNA in situ) PMID:7956830; 1 more
- Pknox1: (TS22, RNA in situ) PMID:12466854
- Plekhg5 (pleckstrin homology and RhoGEF domain containing G5): (TS20, immunohistochemistry) PMID:18757825
- Plxna2: (TS17, RNA in situ) PMID:11688557; (TS20, RNA in situ) PMID:11688557
- Pofut2: (TS22, RNA in situ) PMID:12466854
- Ppp1r13b: (TS22, knock-in reporter) PMID:18304521
- Ppp1r14a: (TS25, immunohistochemistry) PMID:19437030; (TS22, immunohistochemistry) PMID:19437030; 1 more
- Psmg1: (TS22, RNA in situ) PMID:12466854
- Pthlh: (TS24, knock-in reporter) PMID:16355280
- Ptprm (protein tyrosine phosphatase receptor type M): (TS15, knock-in reporter) PMID:12895029; (TS20, knock-in reporter) PMID:12895029; 1 more
- Pttg1ip: (TS22, RNA in situ) PMID:12466854
- Pwp2: (TS22, RNA in situ) PMID:12466854
- Ranbp1: (TS17, RNA in situ) PMID:11804793; (TS17, immunohistochemistry) PMID:14614146
- Rgs5: (TS22, RNA in situ) PMID:12598306
- Ripply3: (TS22, RNA in situ) PMID:12466854
- Robo1: (TS21, RNA in situ) PMID:20941780
- Robo2: (TS20, RNA in situ) PMID:20941780
- Samsn1: (TS15, RNA in situ) PMID:12466855
- Scaf4: (TS22, RNA in situ) PMID:12466854
- Sema3g: (TS25, knock-in reporter) PMID:26319580
- Septin5: (TS17, immunohistochemistry) PMID:14614146
- Setd4: (TS22, RNA in situ) PMID:12466854
- Sh3bgr: (TS22, RNA in situ) PMID:12466854
- Slc19a1: (TS22, RNA in situ) PMID:12466854
- Slit3 (slit guidance ligand 3): (TS20, RNA in situ) PMID:20941780
- Slx9: (TS22, RNA in situ) PMID:12466854
- Smad2: (TS17, immunohistochemistry) PMID:12799085; (TS15, immunohistochemistry) PMID:12799085; 2 more
- Smad6: (TS20, RNA in situ) PMID:11231077; (TS14, RNA in situ) PMID:11231077; 1 more
- Smad7: (TS16, RNA in situ) PMID:11231077; (TS20, RNA in situ) PMID:11231077
- Smim11: (TS22, RNA in situ) PMID:12466854
- Son: (TS22, RNA in situ) PMID:12466854
- Spatc1l: (TS22, RNA in situ) PMID:12466854
- Sufu: (TS15, RNA in situ) PMID:11557033
- Tagln: (TS24, RNA in situ) PMID:8575061; (TS21, knock-in reporter) PMID:20428474; 5 more
- Tagln2: (TS26, immunohistochemistry) PMID:12049783; (TS26, RNA in situ) PMID:12049783
- Tal1 (T cell acute lymphocytic leukemia 1): (TS21, knock-in reporter) PMID:10572089
- Tbx18: (TS17, RNA in situ) PMID:11118889
- Tcf21 (transcription factor 21): (TS21, RNA in situ) PMID:9545526
- Tek: (TS15, RNA in situ) PMID:7507029; (TS17, RNA in situ) PMID:7507029
- Tgfb1: (TS17, immunohistochemistry) PMID:9724050; (TS24, immunohistochemistry) PMID:9724050; 8 more
- Tgfb2: (TS15, RNA in situ) PMID:12815630
- Tgfb3: (TS20, RNA in situ) PMID:12815630; (TS23, RNA in situ) PMID:12815630; 1 more
- Tie1: (TS28, knock-in reporter) PMID:14517396
- Timp2: (TS20, RNA in situ) PMID:9325265
- Tmem100: (TS20, knock-in reporter) PMID:20848592
- Tmprss15: (TS22, RNA in situ) PMID:12466854
- Tmprss3: (TS22, RNA in situ) PMID:12466854
- Tnc: (TS20, immunohistochemistry) PMID:8601035
- Tnfrsf11b: (TS23, RNA in situ) PMID:9108485
- Trmt2a: (TS17, RNA in situ) PMID:14614146
- Trpm2 (transient receptor potential cation channel, subfamily M, member 2): (TS22, RNA in situ) PMID:12466854
- Ubash3a: (TS22, RNA in situ) PMID:12466854
- Ufd1: (TS15, RNA in situ) PMID:11578863; (TS17, immunohistochemistry) PMID:14614146
- Urb1: (TS22, RNA in situ) PMID:12466854
- Vasn (vasorin): (TS25, knock-in reporter) PMID:22426063
- Vegfa: (TS15, knock-in reporter) PMID:10433823; (TS14, knock-in reporter) PMID:10433823; 1 more
- Vegfb: (TS25, immunohistochemistry) PMID:10340753; (TS22, immunohistochemistry) PMID:10340753
- Vps26c: (TS22, RNA in situ) PMID:12466854
- Vwf: (TS16, immunohistochemistry) PMID:1936575
- Zdhhc8: (TS17, RNA in situ) PMID:14614146
